# DNA strand resection involved in replication fork processing

Organism: Danio rerio
Source: Gene Ontology annotations
Aspect: biological process
Evidence codes: ISS sequence or structural similarity

The 5' to 3' exonucleolytic resection of DNA at the site of a stalled replication fork that contributes to replication fork processing.

Genes annotated directly (1):
- samhd1a (SAM domain and HD domain 1a): involved in, ISS

Identifier: GO:0110025
Parent terms: is a DNA metabolic process; part of replication fork processing
